Transcription factor: ATF4 (activating transcription factor 4)
Species: Homo sapiens
Database: ChEA3, ARCHS4 co-expression library
Content: the 300 genes whose expression follows the factor's most closely across public RNA-seq samples

Co-expressed genes (300):
HNRNPL, EEF2, U2AF2, ZNF598, PES1, PRPF19, HDGF, MAZ, DAZAP1, RPL12, SMG5, RPS17, SSRP1, RPL7A, PRRC2A, TRIM28, SLC7A1, AARS1, LONP1, SZRD1, RPL4, ZNF768, LMNB2, ILF3, LRRC59,
HNRNPUL1, KDM5C, SREBF2, SLC1A5, BAG6, RPL8, RPL29, SHMT2, GANAB, TRAF7, RCC2, HNRNPAB, YBX1, NACC1, RPS2, PRKCSH, HIRA, MOGS, APH1A, GCN1, VARS1, GARS1, NFE2L1, PYCR1, EEF1G,
MTA1, ATXN2L, UPF1, ATAD3A, RAD23B, EIF4G1, RPL23AP42, ERF, PSMD3, SND1, IRAK1, ACIN1, SF3A1, CLUH, SF1, NELFB, RPS9, RPL26, NMTRS-TGA3-1, IGHD1-1, IGHD1-14, IGHD1-20, IGHD1-26, IGHD1-7, IGHD1OR15-1A,
IGHD1OR15-1B, IGHD2-21, IGHD4-11, IGHD4-17, IGHD4-23, IGHD4-4, IGHD4OR15-4A, IGHD4OR15-4B, IGHD5-12, IGHD5-18, IGHD5-24, IGHD5-5, IGHD5OR15-5A, IGHD5OR15-5B, IGHD6-13, IGHD6-19, IGHD6-25, IGHD6-6, IGHD7-27, IGHVIII-22-2, TRBD1, TRDD1, TRDD2, TRDD3, ELOCP4,
TRIM60P10Y, STRN4, TMEM259, YKT6, CPSF7, KRTAP5-14P, TCF3, TSPY21P, FAM168B, IGHD3OR15-3A, IGHD3OR15-3B, YWHAEP2, DUS1L, ELOCP13, BRD2, EIF3B, RAB35, SRRT, PABPC4, MTND3P3, SEC61A1, TSPY16P, TAF15, RCC1, KIFC1,
ATXN7L3, SENP3, IGHD2OR15-2A, IGHD2OR15-2B, RNF40, CARM1, INCENP, MTA2, FBXL19, LMNB1, ELOCP9, EIF4H, SCRIB, CDY8P, RNF187, HYOU1, SLC39A7, SRF, SNRNP70, REPIN1, CHERP, INPPL1, YARS1, RPS10, RANGAP1,
P4HB, UBTF, LARP1, HDLBP, SUPT6H, MTND3P20, MID1IP1, MTHFD2, TRAF4, UBE2E1, NOP9, RPSA, ARHGDIA, FBRS, RPL27, E2F1, ZC3H7B, UBE2M, CTDNEP1, GATAD2A, TOMM20, DVL1, WDR5, DLST, PIP5K1A,
CHD4, SETD1A, SNRPA, ZNF787, AKT1S1, DDX54, MAFG, HCFC1, CDC25A, PPP1R14B, PRPF8, ARFGAP1, AHCY, PPP6R1, AP3D1, ZNF512B, B4GALT2, ENTR1, UBQLN4, IGKV2D-36, FUS, GNB1, CSNK1E, LSM14B, SF3B2,
EIF3C, KPNB1, MYBBP1A, CPSF1, RPS11, RPL10A, RECQL4, RAVER1, ELOCP10, ELOCP34, ABL1, MGAT4B, ALYREF, DHX37, SART1, FKBP4, ISY1-RAB43, SF3A2, NCAPD2, TTLL12, SERBP1, NPM3, ARHGEF2, CRIPTOP1, TSSK5P,
RPLP0, SH3GL1, RPS4X, CAD, POM121, POLD1, PKN1, SYMPK, SMARCD2, CDC42EP1, EIF3D, TAOK2, USP9YP24, MAPKAPK2, CSNK1G2, CENPB, BLTP2, TKT, CHMP4B, CIZ1, TNFRSF10B, MYBL2, PBX2, IPO7, BRK1P2,
ZDHHC5, ANKRD52, SEC16A, CCAR2, H1-10, USP5, ZNF664, RPS2P5, INTS1, DDX11, KHSRP, GSK3A, NOC2L, NEURL4, ETF1, MTHFD1L, AKT1, XPOT, EIF4B, MEPCE, TRAP1, CDK16, PABPN1, IGHVII-67-1, H1-0,
RPL18, SLC4A2, DCAF15, EMD, CDT1, PTPA, ZNF703, EEF1A1, ZNF777, IRF2BP1, MKNK2, BOP1, GTPBP2, HASPIN, KLF16, IMPDH2, MLLT1, USP19, RBM15B, PKN3, EIF5A, GOLGA2P7, DDB1, MDC1, STIP1
